Organism: Homo sapiens
Source: Enrichr library DisGeNET
Set type: genes associated with a disease
Resource: https://www.disgenet.org

Genes (105):
SHC3 GSTP1 SLCO1B3 ERVW-1 CYP3A5 JAK2 RNH1 CYP3A7 UVRAG AZF1 KIT WT1 TEAD1 PIWIL1 ESR2 RPE65 HDAC1 ATM KLK14 FSHR KLK11 STK11 MIR199A2 CKAP4 GSTK1
CMTM3 CCNK LBX1 XIST TNFSF10 SLC12A9 PPP1R13L DNMT1 SHBG RLN1 IGHV1-12 PIWIL4 VCP ERCC1 ATF7IP ARSL HTC2 MRC1 CYP1A1 CGA TFPI2 STK17A MIR199A1 CGB5 ESR1
FAS MIR371A GDF1 CYP2B6 PDE11A INSL3 DNMT3A TP63 ROBO3 RXFP2 NANOG LHCGR APEX1 CGB3 BLMH GH2 AFP TP53 PLAAT4 TSC1 APC SPRY4 HPGDS ERCC2 SLCO6A1
SLC16A5 TERT PCNA DLK1 MPG GGCT SINHCAF CFHR2 MDM2 SRD5A2 PTGS2 CCNA1 RASSF1 CDKN1A DKK3 AR CTAG1B APOE CGB8 SCGB3A1 CTAG1A PPIG MGMT DMRT1 POU5F1
SERPINE1 KITLG MIR17 TNFRSF10B CLU

Gene list: Malignant Testicular Germ Cell Tumor
